decreased exploration in new environment
Mus musculus, Mouse Genome Informatics, Mammalian Phenotype annotations of single-gene genotypes

less amount of time spent investigating a new location

Identifier: MP:0001417
Synonyms: neophobia; reduced exploration in new environment
Parent terms: is a abnormal exploration in a new environment

Genes whose perturbation gives this phenotype (490):
- Dcaf11: Dcaf11<tm1d(KOMP)Wtsi>/Dcaf11<tm1d(KOMP)Wtsi> PMID:38301772
- Tpo: Tpo<em1(IMPC)H>/Tpo<em1(IMPC)H>
- Thoc6: Thoc6<em5(IMPC)Tcp>/Thoc6<+>
- Igf2bp1: Igf2bp1<Gt(OST33739)Lex>/Igf2bp1<Gt(OST33739)Lex>
- Cdyl2: Cdyl2<em1(IMPC)Tcp>/Cdyl2<em1(IMPC)Tcp>
- Pde10a: Pde10a<tm1Pfi>/Pde10a<tm1Pfi> PMID:16769090
- Minar2: Minar2<tm1b(KOMP)Wtsi>/Minar2<tm1b(KOMP)Wtsi> PMID:32954300
- Abhd4: Abhd4<em1(IMPC)J>/Abhd4<em1(IMPC)J>
- Rin2 (Ras and Rab interactor 2): Rin2<em1(IMPC)Bay>/Rin2<em1(IMPC)Bay>
- Fam204a: Fam204a<em1(IMPC)J>/Fam204a<+>
- Slc2a5: Slc2a5<tm1b(EUCOMM)Wtsi>/Slc2a5<tm1b(EUCOMM)Wtsi>
- Susd4: Susd4<tm1Lex>/Susd4<tm1Lex> PMID:32179479
- P2rx5 (purinergic receptor P2X, ligand-gated ion channel, 5): P2rx5<tm1b(EUCOMM)Hmgu>/P2rx5<+>
- Sh3rf1: Sh3rf1<em1(IMPC)J>/Sh3rf1<em1(IMPC)J>
- Hexb: Hexb<tm1b(EUCOMM)Hmgu>/Hexb<tm1b(EUCOMM)Hmgu>
- Zc2hc1a: Zc2hc1a<em1(IMPC)Ccpcz>/Zc2hc1a<em1(IMPC)Ccpcz>
- Slc8b1 (solute carrier family 8 (sodium/lithium/calcium exchanger), member B1): Slc8b1<em1(IMPC)J>/Slc8b1<em1(IMPC)J>
- Rnf115: Rnf115<em1(IMPC)H>/Rnf115<em1(IMPC)H>
- Rassf10: Rassf10<em1(IMPC)J>/Rassf10<em1(IMPC)J>
- Actl6a (actin-like 6A): Actl6a<em1(IMPC)J>/Actl6a<+>
- Ablim3: Ablim3<em1(IMPC)Tcp>/Ablim3<em1(IMPC)Tcp>
- Relch: Relch<em1(IMPC)J>/Relch<em1(IMPC)J>
- Auts2: Auts2<tm1Mhos>/Auts2<+> PMID:26717414
- Parp4: Parp4<em1(IMPC)Mbp>/Parp4<em1(IMPC)Mbp>
- Fuca1: Fuca1<em1(IMPC)J>/Fuca1<em1(IMPC)J>
- Prdm12: Prdm12<tm2b(EUCOMM)Hmgu>/Prdm12<+>
- Hlcs: Hlcs<em1(IMPC)J>/Hlcs<+>
- Arx: Arx<tm5Kki>/Y PMID:28602636; Arx<tm4Kki>/Y PMID:28602636
- Bbs4: Bbs4<tm1b(EUCOMM)Hmgu>/Bbs4<+>
- Dlgap4: Dlgap4<Gt(XH723)Byg>/Dlgap4<Gt(XH723)Byg> PMID:30664629
- Lrrtm1: Lrrtm1<tm1.1Jaru>/Lrrtm1<tm1.1Jaru> PMID:21818371; Lrrtm1<em1(IMPC)Mbp>/Lrrtm1<em1(IMPC)Mbp>
- Cdk5rap3: Cdk5rap3<tm1b(EUCOMM)Hmgu>/Cdk5rap3<+>
- Maged1: Maged1<tm1Tnab>/Y PMID:22457503; Maged1<tm1Tnab>/Maged1<tm1Tnab> PMID:22457503; Maged1<tm1Tnab>/Maged1<+> PMID:22457503
- Ppp2r2d: Ppp2r2d<em1(IMPC)Mbp>/Ppp2r2d<em1(IMPC)Mbp>
- Bace1: Bace1<tm1Cdi>/Bace1<tm1Cdi> PMID:14664815
- Ube3a: Ube3a<em1(IMPC)Hmgu>/Ube3a<em1(IMPC)Hmgu>
- Mrps12: Mrps12<em1(IMPC)Bay>/Mrps12<+>
- Crocc: Crocc<em1(IMPC)Bay>/Crocc<em1(IMPC)Bay>
- Stt3b: Stt3b<em1(IMPC)J>/Stt3b<+>
- Hmga2: Hmga2<em1Sson>/Hmga2<em1Sson> PMID:34878116
- Trpc1: Trpc1<em1(IMPC)H>/Trpc1<em1(IMPC)H>
- Abhd17c: Abhd17c<em1(IMPC)Mbp>/Abhd17c<em1(IMPC)Mbp>
- Prkn: Prkn<tm1Roo>/Prkn<tm1Roo> PMID:12915482; Prkn<tm1Ccs>/Prkn<tm1Ccs> PMID:17883413
- Hrh1: Hrh1<tm1Wtn>/Hrh1<tm1Wtn> PMID:8917588
- Mtif3: Mtif3<tm1b(EUCOMM)Wtsi>/Mtif3<+>
- Cx3cl1: Cx3cl1<em3(IMPC)Ics>/Cx3cl1<em3(IMPC)Ics>
- Stim1: Stim1<em1(IMPC)Mbp>/Stim1<+>
- Cib3: Cib3<em1(IMPC)H>/Cib3<em1(IMPC)H>
- Fgd3: Fgd3<em1(IMPC)Ccpcz>/Fgd3<em1(IMPC)Ccpcz>
- Serpini1: Serpini1<tm1Dpw>/Serpini1<tm1Dpw> PMID:12837630
- Nphp1 (nephronophthisis 1 (juvenile) homolog (human)): Nphp1<tm1.1(KOMP)Vlcg>/Nphp1<tm1.1(KOMP)Vlcg>
- Gabra2 (gamma-aminobutyric acid type A receptor subunit alpha 2): Gabra2<em1(IMPC)H>/Gabra2<em1(IMPC)H>
- Zbtb12: Zbtb12<em1(IMPC)J>/Zbtb12<em1(IMPC)J>
- Cyp21a1 (cytochrome P450, family 21, subfamily a, polypeptide 1): Cyp21a1<em1(IMPC)Tcp>/Cyp21a1<+>
- Ndufaf5: Ndufaf5<em1(IMPC)Bay>/Ndufaf5<+>
- Mllt6: Mllt6<em1(IMPC)Tcp>/Mllt6<em1(IMPC)Tcp>
- Atp6v0b: Atp6v0b<em1(IMPC)J>/Atp6v0b<+>
- Epdr1: Epdr1<tm1b(NCOM)Mfgc>/Epdr1<tm1b(NCOM)Mfgc>
- Foxred2: Foxred2<tm1.1(KOMP)Vlcg>/Foxred2<tm1.1(KOMP)Vlcg>
- Capn12: Capn12<tm1b(EUCOMM)Hmgu>/Capn12<tm1b(EUCOMM)Hmgu>
- Camk2a: Camk2a<em1Rjco>/Camk2a<em1Rjco> PMID:28130356; Camk2a<em1Rjco>/Camk2a<+> PMID:28130356
- Fhip1b: Fhip1b<em1(IMPC)Tcp>/Fhip1b<em1(IMPC)Tcp>
- Grm8: Grm8<tm1Duv>/Grm8<tm1Duv> PMID:16045496
- Gbx1: Gbx1<tm1b(KOMP)Wtsi>/Gbx1<tm1b(KOMP)Wtsi>
- Slc25a15: Slc25a15<tm1b(EUCOMM)Hmgu>/Slc25a15<+>
- Gigyf2: Gigyf2<tm1b(EUCOMM)Wtsi>/Gigyf2<tm1b(EUCOMM)Wtsi>
- Kcnq2: Kcnq2<tm1.1Lvi>/Kcnq2<+> PMID:32239694
- Areg: Areg<tm2b(EUCOMM)Hmgu>/Areg<tm2b(EUCOMM)Hmgu>
- Gstm5: Gstm5<em1(IMPC)Mbp>/Gstm5<em1(IMPC)Mbp>
- Stard10: Stard10<tm1b(KOMP)Wtsi>/Stard10<tm1b(KOMP)Wtsi>
- Pex19: Pex19<em1(IMPC)Bay>/Pex19<+>
- Rnf10 (ring finger protein 10): Rnf10<tm1b(KOMP)Wtsi>/Rnf10<tm1b(KOMP)Wtsi>; Rnf10<em1(IMPC)J>/Rnf10<em1(IMPC)J>
- Cdh2 (cadherin 2): Cdh2<em1Obir>/Cdh2<em1Obir> PMID:34702855
- Arl2bp: Arl2bp<em1(IMPC)J>/Arl2bp<em1(IMPC)J>
- Poc5: Poc5<em1(IMPC)Tcp>/Poc5<em1(IMPC)Tcp>
- Cth: Cth<tm1b(EUCOMM)Hmgu>/Cth<tm1b(EUCOMM)Hmgu>
- Plaur: Plaur<tm1Mlg>/Plaur<tm1Mlg> PMID:12533622
- Gatm: Gatm<tm1b(KOMP)Wtsi>/Gatm<tm1b(KOMP)Wtsi>
- Syk: Syk<tm1b(EUCOMM)Hmgu>/Syk<+>
- Dync1li1: Dync1li1<m1Emcf>/Dync1li1<m1Emcf> PMID:21471385
- Nxn: Nxn<tm1b(EUCOMM)Wtsi>/Nxn<+>
- Dennd5b: Dennd5b<em1(IMPC)Tcp>/Dennd5b<em1(IMPC)Tcp>
- Crx: Crx<em1(IMPC)Ccpcz>/Crx<em1(IMPC)Ccpcz>
- Csnk2a2 (casein kinase 2, alpha prime polypeptide): Csnk2a2<em1(IMPC)Mbp>/Csnk2a2<em1(IMPC)Mbp>
- Usp54: Usp54<tm1b(KOMP)Wtsi>/Usp54<tm1b(KOMP)Wtsi>
- Hif1an: Hif1an<em1(IMPC)Mbp>/Hif1an<em1(IMPC)Mbp>
- Rorb: Rorb<tm1Mba>/Rorb<tm1Mba> PMID:9670004
- Zmiz2 (zinc finger, MIZ-type containing 2): Zmiz2<tm1.1(KOMP)Vlcg>/Zmiz2<+>
- Cav1: Cav1<tm1Mls>/Cav1<tm1Mls> PMID:16750274
- Ipo8: Ipo8<tm1.1(KOMP)Vlcg>/Ipo8<tm1.1(KOMP)Vlcg>
- Usp29: Usp29<em1(IMPC)Tcp>/Usp29<em1(IMPC)Tcp>
- Znrf2 (zinc and ring finger 2): Znrf2<em1(IMPC)Bay>/Znrf2<em1(IMPC)Bay>
- Stxbp5: Stxbp5<em1(IMPC)Hmgu>/Stxbp5<+>
- Nectin4: Nectin4<em1(IMPC)J>/Nectin4<+>
- Vamp4: Vamp4<em1(IMPC)Ccpcz>/Vamp4<em1(IMPC)Ccpcz>
- Acsm1: Acsm1<em1(IMPC)Mhzh>/Acsm1<em1(IMPC)Mhzh>
- Zfhx4 (zinc finger homeodomain 4): Zfhx4<em1(IMPC)J>/Zfhx4<+>
- Lin28b: Lin28b<tm1b(EUCOMM)Hmgu>/Lin28b<tm1b(EUCOMM)Hmgu>
- Grid2: Grid2<Lc>/Grid2<+> PMID:9767169
- Unc45a: Unc45a<tm1b(EUCOMM)Hmgu>/Unc45a<+>
- Alg6: Alg6<em1(IMPC)Tcp>/Alg6<+>
- Gtf2i: Gtf2i<tm1Vcam>/Gtf2i<+> PMID:20403157
- Rps20: Rps20<em1(IMPC)Bay>/Rps20<+>
- Tg: Tg<em1(IMPC)J>/Tg<em1(IMPC)J>
- Eif2d: Eif2d<em1(IMPC)Mbp>/Eif2d<em1(IMPC)Mbp>
- Spart: Spart<tm2b(EUCOMM)Hmgu>/Spart<tm2b(EUCOMM)Hmgu>
- Tex36 (testis expressed 36): Tex36<em1(IMPC)J>/Tex36<em1(IMPC)J>
- Nono: Nono<em1(IMPC)Bay>/Y; Nono<em1(IMPC)Bay>/Nono<em1(IMPC)Bay>
- Tm4sf20: Tm4sf20<em1(IMPC)Bay>/Tm4sf20<em1(IMPC)Bay>
- Ubl4b: Ubl4b<em1(IMPC)Ccpcz>/Ubl4b<em1(IMPC)Ccpcz>
- Grm1: Grm1<tm1Crpl>/Grm1<tm1Crpl> PMID:7969468
- Pitx3: Pitx3<eyl>/Pitx3<eyl> PMID:20033184
- Trappc9: Trappc9<tm1a(EUCOMM)Wtsi>/Trappc9<tm1a(EUCOMM)Wtsi> PMID:32877400; Trappc9<tm1a(EUCOMM)Wtsi>/Trappc9<+> PMID:32877400
- Krtap8-1: Krtap8-1<em1(IMPC)Ccpcz>/Krtap8-1<em1(IMPC)Ccpcz>
- Cplx2: Cplx2<tm1Bros>/Cplx2<tm1Bros> PMID:12915444
- Npy: Npy<tm1(cre)Tkar>/Npy<tm1(cre)Tkar> PMID:18616565
- Sirt4: Sirt4<tm1b(EUCOMM)Hmgu>/Sirt4<tm1b(EUCOMM)Hmgu>
- Ankrd65: Ankrd65<tm1(KOMP)Wtsi>/Ankrd65<tm1(KOMP)Wtsi>
- Il18rap: Il18rap<tm1b(KOMP)Wtsi>/Il18rap<tm1b(KOMP)Wtsi>
- Bach2: Bach2<tm1b(EUCOMM)Wtsi>/Bach2<tm1b(EUCOMM)Wtsi>
- Chn1: Chn1<tm1.1(KOMP)Vlcg>/Chn1<tm1.1(KOMP)Vlcg>
- Mfng: Mfng<em1(IMPC)Ccpcz>/Mfng<em1(IMPC)Ccpcz>
- Itch: Itch<tm1b(EUCOMM)Hmgu>/Itch<tm1b(EUCOMM)Hmgu>
- Gsta4: Gsta4<tm1b(EUCOMM)Hmgu>/Gsta4<tm1b(EUCOMM)Hmgu>
- Ccdc9b: Ccdc9b<em1(IMPC)Tcp>/Ccdc9b<em1(IMPC)Tcp>
- D16Ertd472e: D16Ertd472e<tm1b(EUCOMM)Wtsi>/D16Ertd472e<tm1b(EUCOMM)Wtsi>
- Cenpt: Cenpt<em1(IMPC)Bay>/Cenpt<+>
- Fbxo9: Fbxo9<tm1b(EUCOMM)Hmgu>/Fbxo9<tm1b(EUCOMM)Hmgu>
- Coa8: Coa8<em1Zev>/Coa8<em1Zev> PMID:30552096
- Atn1: Atn1<tm1b(EUCOMM)Wtsi>/Atn1<tm1b(EUCOMM)Wtsi>
- F2: F2<tm1b(EUCOMM)Hmgu>/F2<+>
- Ccnt1: Ccnt1<em1(IMPC)J>/Ccnt1<em1(IMPC)J>
- Adh5: Adh5<tm1b(EUCOMM)Wtsi>/Adh5<tm1b(EUCOMM)Wtsi>
- Cnrip1: Cnrip1<em1(IMPC)Mbp>/Cnrip1<em1(IMPC)Mbp>
- Tbc1d7: Tbc1d7<em1(IMPC)Bay>/Tbc1d7<+>
- Isca1: Isca1<tm1b(KOMP)Wtsi>/Isca1<+>
- Pfdn1: Pfdn1<em1(IMPC)J>/Pfdn1<+>
- Slc6a7: Slc6a7<tm1Veul>/Slc6a7<tm1Veul> PMID:30177871
- Thra: Thra<tm1b(EUCOMM)Wtsi>/Thra<+>
- Cyb5d2: Cyb5d2<tm1.1(KOMP)Wtsi>/Cyb5d2<tm1.1(KOMP)Wtsi>
- Ncam2: Ncam2<tm1b(EUCOMM)Hmgu>/Ncam2<tm1b(EUCOMM)Hmgu>
- Cited4: Cited4<tm1.1(KOMP)Vlcg>/Cited4<tm1.1(KOMP)Vlcg>
- Med25: Med25<tm1b(KOMP)Wtsi>/Med25<+>
- Nae1: Nae1<tm1b(EUCOMM)Wtsi>/Nae1<+>
- Trib2: Trib2<tm1Lex>/Trib2<tm1Lex>
- Elovl5: Elovl5<em1(IMPC)Tcp>/Elovl5<em1(IMPC)Tcp>
- Clptm1: Clptm1<em1(IMPC)Tcp>/Clptm1<+>
- Fhod3: Fhod3<em1(IMPC)Mbp>/Fhod3<+>
- Gad2: Gad2<tm1b(EUCOMM)Wtsi>/Gad2<tm1b(EUCOMM)Wtsi>
- Camkv: Camkv<em1(IMPC)Mbp>/Camkv<em1(IMPC)Mbp>
- Tomt: Tomt<em1(IMPC)Tcp>/Tomt<em1(IMPC)Tcp>
- Usp38 (ubiquitin specific peptidase 38): Usp38<tm1b(EUCOMM)Hmgu>/Usp38<tm1b(EUCOMM)Hmgu>
- Hormad2: Hormad2<em1(IMPC)Ccpcz>/Hormad2<em1(IMPC)Ccpcz>
- Fam161a: Fam161a<tm1b(KOMP)Wtsi>/Fam161a<tm1b(KOMP)Wtsi>
- Prkaa2: Prkaa2<tm1b(EUCOMM)Hmgu>/Prkaa2<tm1b(EUCOMM)Hmgu>
- Iqgap1: Iqgap1<tm1b(EUCOMM)Wtsi>/Iqgap1<tm1b(EUCOMM)Wtsi>
- Man2b1: Man2b1<tm1Psa>/Man2b1<tm1Psa> PMID:16014715
- Kif1b: Kif1b<tm1b(KOMP)Wtsi>/Kif1b<+>
- Slc17a5: Slc17a5<tm1Lex>/Slc17a5<tm1Lex>
- Otub1: Otub1<tm1b(EUCOMM)Hmgu>/Otub1<+>
- Ino80: Ino80<tm1a(EUCOMM)Hmgu>/Ino80<+>
- Plau: Plau<tm1b(EUCOMM)Wtsi>/Plau<tm1b(EUCOMM)Wtsi>
- Nsd3: Nsd3<tm1b(EUCOMM)Hmgu>/Nsd3<tm1b(EUCOMM)Hmgu>
- Rfxank: Rfxank<tm1b(EUCOMM)Hmgu>/Rfxank<tm1b(EUCOMM)Hmgu>
- Tbck: Tbck<tm1b(EUCOMM)Hmgu>/Tbck<+> PMID:37353954
- Cbr3: Cbr3<em1(IMPC)Ics>/Cbr3<em1(IMPC)Ics>
- Nav2: Nav2<Gt(OST125046)Lex>/Nav2<Gt(OST125046)Lex> PMID:15158073; Nav2<em1(IMPC)Tcp>/Nav2<em1(IMPC)Tcp>
- Htr4: Htr4<tm1Comp>/Htr4<tm1Comp> PMID:14724239
- Il2ra: Il2ra<tm1b(EUCOMM)Wtsi>/Il2ra<tm1b(EUCOMM)Wtsi>
- Rasa3: Rasa3<tm1b(KOMP)J>/Rasa3<+>
- Chrd (chordin): Chrd<tm1Emdr>/Chrd<tm1Emdr> PMID:17634368
- Tyw1: Tyw1<tm1b(KOMP)Wtsi>/Tyw1<tm1b(KOMP)Wtsi>
- Sack1h: Fam83h<em1(IMPC)Ccpcz>/Fam83h<em1(IMPC)Ccpcz>
- Rbbp4: Rbbp4<em1(IMPC)Mbp>/Rbbp4<+>
- Bccip: Bccip<tm1b(EUCOMM)Hmgu>/Bccip<+>
- Ttl: Ttl<tm1b(EUCOMM)Wtsi>/Ttl<+>
- Cyb561: Cyb561<tm1b(EUCOMM)Wtsi>/Cyb561<tm1b(EUCOMM)Wtsi>
- Hdc: Hdc<tm1Nagy>/Hdc<tm1Nagy> PMID:16310870
- Zfyve19: Zfyve19<em1(IMPC)J>/Zfyve19<em1(IMPC)J>
- Shank1: Shank1<em1(IMPC)Mbp>/Shank1<em1(IMPC)Mbp>
- Gsk3a: Gsk3a<tm1b(EUCOMM)Hmgu>/Gsk3a<tm1b(EUCOMM)Hmgu>
- Ky: Ky<em1(IMPC)J>/Ky<em1(IMPC)J>
- Ccdc124 (coiled-coil domain containing 124): Ccdc124<tm1b(KOMP)Wtsi>/Ccdc124<tm1b(KOMP)Wtsi>
- Nr2e1: Nr2e1<frc>/Nr2e1<frc> PMID:11997145
- Map1b: Map1b<tm1Prop>/Map1b<tm1Prop> PMID:11121433
- Npc1 (NPC intracellular cholesterol transporter 1): Npc1<tm1b(EUCOMM)Hmgu>/Npc1<+>
- Fpr3: Fpr3<tm1b(EUCOMM)Hmgu>/Fpr3<tm1b(EUCOMM)Hmgu>
- Ccnj: Ccnj<em1(IMPC)J>/Ccnj<em1(IMPC)J>
- Cbarp: Cbarp<tm2e.1(EUCOMM)Hmgu>/Cbarp<tm2e.1(EUCOMM)Hmgu>
- Arid1b: Arid1b<em1(IMPC)Tcp>/Arid1b<+>; Arid1b<em1Iha>/Arid1b<+> PMID:28867767
- Uqcrc1: Uqcrc1<em1(IMPC)Bay>/Uqcrc1<+>
- Tiam1: Tiam1<tm1b(EUCOMM)Hmgu>/Tiam1<tm1b(EUCOMM)Hmgu>
- Adora2a: Adora2a<tm1Map>/Adora2a<tm1Map> PMID:9262401
- Atp1a3 (ATPase, Na+/K+ transporting, alpha 3 polypeptide): Atp1a3<tm1Mika>/Atp1a3<+> PMID:30071271
- Adipor1: Adipor1<tm1b(EUCOMM)Hmgu>/Adipor1<tm1b(EUCOMM)Hmgu>
- Chp2: Chp2<tm1b(KOMP)Mbp>/Chp2<+>
- Sorbs2: Sorbs2<tm1.1(KOMP)Mbp>/Sorbs2<tm1.1(KOMP)Mbp>
- Lifr (LIF receptor alpha): Lifr<tm1b(EUCOMM)Hmgu>/Lifr<+>
- App: App<tm1Cwe>/App<tm1Cwe> PMID:8001115; App<tm1Cwe>/App<tm1Cwe> PMID:17634375
- Cers5: Cers5<tm2b(KOMP)Mbp>/Cers5<tm2b(KOMP)Mbp>
- Tram1: Tram1<em1(IMPC)J>/Tram1<em1(IMPC)J>
- Apoc4: Apoc4<tm1.1(KOMP)Mbp>/Apoc4<tm1.1(KOMP)Mbp>
- Bmp10: Bmp10<tm3b(EUCOMM)Hmgu>/Bmp10<+>
- Mdh1: Mdh1<em1(IMPC)Bay>/Mdh1<+>
- Art1: Art1<tm1b(EUCOMM)Wtsi>/Art1<tm1b(EUCOMM)Wtsi>
- Elovl6: Elovl6<tm1b(EUCOMM)Hmgu>/Elovl6<+>
- Champ1: Champ1<em1(IMPC)Mbp>/Champ1<+>
- Zyg11b: Zyg11b<em1(IMPC)J>/Zyg11b<+>
- Pstpip2: Pstpip2<em1(IMPC)Tcp>/Pstpip2<em1(IMPC)Tcp>
- Ube3c: Ube3c<tm1b(EUCOMM)Hmgu>/Ube3c<tm1b(EUCOMM)Hmgu>
- Cfap418: Cfap418<em1(IMPC)J>/Cfap418<em1(IMPC)J>
- Ppil1: Ppil1<em1(IMPC)Mbp>/Ppil1<+>
- Atp13a3: Atp13a3<em1(IMPC)J>/Atp13a3<em1(IMPC)J>
- Sema3f: Sema3f<tm1b(EUCOMM)Hmgu>/Sema3f<tm1b(EUCOMM)Hmgu>
- Mpst: Mpst<tm1.1Nori>/Mpst<tm1.1Nori> PMID:23759691; Mpst<tm1b(EUCOMM)Hmgu>/Mpst<tm1b(EUCOMM)Hmgu>
- Notch3: Notch3<tm1.1Dwr>/Notch3<tm1.1Dwr> PMID:21940951; Notch3<tm1.1Dwr>/Notch3<+> PMID:21940951
- Setd2: Setd2<tm1b(NCOM)Mfgc>/Setd2<tm1b(NCOM)Mfgc>
- Mmaa: Mmaa<em1(IMPC)J>/Mmaa<em1(IMPC)J>
- Sun2: Sun2<tm1b(EUCOMM)Hmgu>/Sun2<tm1b(EUCOMM)Hmgu>
- Fads1: Fads1<tm1.1(KOMP)Vlcg>/Fads1<tm1.1(KOMP)Vlcg>
- Jak3: Jak3<em1(IMPC)Mbp>/Jak3<+>
- Prkag2: Prkag2<em1(IMPC)J>/Prkag2<em1(IMPC)J>
- Slitrk2: Slitrk2<tm1.1Jaru>/Slitrk2<tm1.1Jaru> PMID:35789858
- Dcaf5: Dcaf5<em1(IMPC)Ccpcz>/Dcaf5<em1(IMPC)Ccpcz>
- Wdr11: Wdr11<em1(IMPC)Mbp>/Wdr11<+>
- Bltp2: Bltp2<em1(IMPC)J>/Bltp2<+>
- Rnf44: Rnf44<em1(IMPC)Bay>/Rnf44<em1(IMPC)Bay>
- Pgam5: Pgam5<tm1b(EUCOMM)Wtsi>/Pgam5<tm1b(EUCOMM)Wtsi>
- Mras: Mras<em1(IMPC)H>/Mras<em1(IMPC)H>
- Tpgs2: Tpgs2<tm1.1(KOMP)Vlcg>/Tpgs2<tm1.1(KOMP)Vlcg>
- Cyp19a1: Cyp19a1<tm1b(EUCOMM)Hmgu>/Cyp19a1<tm1b(EUCOMM)Hmgu>
- Trf: Trf<em1(IMPC)J>/Trf<+>
- Slc4a1ap: Slc4a1ap<em1(IMPC)J>/Slc4a1ap<em1(IMPC)J>
- Slitrk4: Slitrk4<tm1.1Jaru>/Y PMID:38736483
- Bcl2l15 (BCLl2-like 15): Bcl2l15<tm1b(EUCOMM)Hmgu>/Bcl2l15<tm1b(EUCOMM)Hmgu>
- Ttbk1: Ttbk1<em1(IMPC)J>/Ttbk1<em1(IMPC)J>
- Txlna: Txlna<tm1b(EUCOMM)Hmgu>/Txlna<tm1b(EUCOMM)Hmgu>
- Slc46a3: Slc46a3<tm1.1(KOMP)Vlcg>/Slc46a3<tm1.1(KOMP)Vlcg>
- Slc5a5: Slc5a5<tm1b(KOMP)Wtsi>/Slc5a5<tm1b(KOMP)Wtsi>
- Armcx1: Armcx1<em1(IMPC)Mbp>/Armcx1<em1(IMPC)Mbp>
- Rtraf: Rtraf<tm1b(EUCOMM)Hmgu>/Rtraf<+>
- Tmprss6: Tmprss6<tm1b(EUCOMM)Wtsi>/Tmprss6<tm1b(EUCOMM)Wtsi>
- Dscaml1: Dscaml1<em1(IMPC)Bay>/Dscaml1<em1(IMPC)Bay>
- Drd4: Drd4<tm1Dkg>/Drd4<tm1Dkg> PMID:10531457
- Trarg1: Trarg1<em2(IMPC)Tcp>/Trarg1<em2(IMPC)Tcp>
- Zdhhc8: Zdhhc8<tm1Kara>/Zdhhc8<tm1Kara> PMID:15184899; Zdhhc8<tm1Kara>/Zdhhc8<+> PMID:15184899
- Trh: Trh<em1(IMPC)Tcp>/Trh<em1(IMPC)Tcp>
- Pah: Pah<em1(IMPC)Tcp>/Pah<+>
- Hecw1: Hecw1<tm2b(EUCOMM)Hmgu>/Hecw1<tm2b(EUCOMM)Hmgu>
- Mapk8ip2 (mitogen-activated protein kinase 8 interacting protein 2): Mapk8ip2<tm1.1Gol>/Mapk8ip2<tm1.1Gol> PMID:21048139
- Clptm1l: Clptm1l<em1(IMPC)J>/Clptm1l<em1(IMPC)J>
- Rab3ip: Rab3ip<tm1.1(KOMP)Vlcg>/Rab3ip<tm1.1(KOMP)Vlcg>
- Atad2b: Atad2b<tm1b(EUCOMM)Hmgu>/Atad2b<tm1b(EUCOMM)Hmgu>
- Kcnd3: Kcnd3<em1(IMPC)J>/Kcnd3<em1(IMPC)J>
- Ppie: Ppie<em1(IMPC)Tcp>/Ppie<+>
- Agtr2: Agtr2<tm1Tin>/Y PMID:7477267
- Fer: Fer<em1(IMPC)Tcp>/Fer<+>
- Ubn2: Ubn2<em1(IMPC)Tcp>/Ubn2<+>
- Cdh18: Cdh18<em1(IMPC)J>/Cdh18<em1(IMPC)J>
- Kdm3b: Kdm3b<em1(IMPC)Tcp>/Kdm3b<+>
- Mapt: Mapt<tm1b(EUCOMM)Hmgu>/Mapt<tm1b(EUCOMM)Hmgu>
- Sptb: Sptb<em1(IMPC)J>/Sptb<+>
- Hipk2: Hipk2<tm1Ejh>/Hipk2<tm1Ejh> PMID:17159989
- Atp1a1 (ATPase, Na+/K+ transporting, alpha 1 polypeptide): Atp1a1<Gt(OST31117)Lex>/Atp1a1<+>
- Plaat5: Plaat5<em1(IMPC)Tcp>/Plaat5<em1(IMPC)Tcp>
- Ptms: Ptms<tm1.1(KOMP)Wtsi>/Ptms<+>
- Msi2: Msi2<em1(IMPC)Mbp>/Msi2<em1(IMPC)Mbp>
- Ccdc186: Ccdc186<em1(IMPC)Mbp>/Ccdc186<+>
- Notum: Notum<em1(IMPC)Tcp>/Notum<+>
- Ctsa: Ctsa<tm2b(EUCOMM)Hmgu>/Ctsa<tm2b(EUCOMM)Hmgu>
- Pank2: Pank2<em1(IMPC)Ccpcz>/Pank2<em1(IMPC)Ccpcz>
- Chchd10: Chchd10<em8Lutzy>/Chchd10<+> PMID:30877432
- Kcnb2: Kcnb2<tm1Lex>/Kcnb2<tm1Lex>
- Npy1r: Npy1r<tm1Tped>/Npy1r<tm1Tped> PMID:15652259
- Cdk12: Cdk12<em1(IMPC)Tcp>/Cdk12<+>
- Pramel1 (PRAME like 1): Pramel1<em1(IMPC)Tcp>/Pramel1<em1(IMPC)Tcp>
- Aspscr1: Aspscr1<em1(IMPC)Tcp>/Aspscr1<em1(IMPC)Tcp>
- Phf6: Phf6<em1Azbi>/Y PMID:30403997
- Clcn1: Clcn1<em1(IMPC)Mbp>/Clcn1<em1(IMPC)Mbp>
- Ralbp1: Ralbp1<Gt(OST359995)Lex>/Ralbp1<Gt(OST359995)Lex>
- Rnf135: Rnf135<em1(IMPC)Tcp>/Rnf135<em1(IMPC)Tcp>
- Gria2: Gria2<tm1Rod>/Gria2<tm1Rod> PMID:8938126; Gria2<tm1Lex>/Gria2<tm1Lex>
- Cerkl: Cerkl<tm1b(KOMP)Wtsi>/Cerkl<tm1b(KOMP)Wtsi>
- Pebp1: Pebp1<em1(IMPC)Tcp>/Pebp1<em1(IMPC)Tcp>
- Acot3: Acot3<em1(IMPC)Mbp>/Acot3<em1(IMPC)Mbp>
- Ifit1bl2: Ifit1bl2<em1(IMPC)Bay>/Ifit1bl2<em1(IMPC)Bay>
- Maz: Maz<em1(IMPC)Ics>/Maz<+>
- Tenm1 (teneurin transmembrane protein 1): Tenm1<em1(IMPC)Tcp>/Y
- Tdp1: Tdp1<em1(IMPC)Tcp>/Tdp1<em1(IMPC)Tcp>
- Ubqln4: Ubqln4<em1(IMPC)Mbp>/Ubqln4<em1(IMPC)Mbp>
- Sez6l: Sez6l<tm1b(EUCOMM)Hmgu>/Sez6l<tm1b(EUCOMM)Hmgu>
- Shank3 (SH3 and multiple ankyrin repeat domains 3): Shank3<tm1.1Pfw>/Shank3<tm1.1Pfw> PMID:24259569; Shank3<tm5.1Gfng>/Shank3<tm5.1Gfng> PMID:26886798; Shank3<tm3.1Gfng>/Shank3<tm3.1Gfng> PMID:26687841; 3 more
- Dapl1: Dapl1<em1(IMPC)Kmpc>/Dapl1<em1(IMPC)Kmpc>
- Cd5l: Cd5l<tm1b(KOMP)Mbp>/Cd5l<tm1b(KOMP)Mbp>
- Lrrn1: Lrrn1<tm1Lex>/Lrrn1<tm1Lex>
- Adk: Adk<em1(IMPC)Ccpcz>/Adk<+>
- Colec10: Colec10<em2(IMPC)Tcp>/Colec10<em2(IMPC)Tcp>
- Hcn1: Hcn1<em1(IMPC)H>/Hcn1<em1(IMPC)H>
- Cct3: Cct3<em1(IMPC)Tcp>/Cct3<+>
- Atg2b: Atg2b<em1(IMPC)J>/Atg2b<em1(IMPC)J>
- Dlat: Dlat<em1(IMPC)J>/Dlat<+>
- Dnajb3: Dnajb3<tm1.1(KOMP)Vlcg>/Dnajb3<tm1.1(KOMP)Vlcg>
- Enpp1: Enpp1<em1(IMPC)Ccpcz>/Enpp1<em1(IMPC)Ccpcz>
- Lnpep: Lnpep<tm1b(KOMP)Wtsi>/Lnpep<tm1b(KOMP)Wtsi>
- P2rx2: P2rx2<tm1b(EUCOMM)Hmgu>/P2rx2<tm1b(EUCOMM)Hmgu>
- Ctbp2 (C-terminal binding protein 2): Ctbp2<em1(IMPC)Bay>/Ctbp2<+>
- Sox21: Sox21<em1(IMPC)Mbp>/Sox21<em1(IMPC)Mbp>
- Tox2: Tox2<em1(IMPC)H>/Tox2<em1(IMPC)H>
- Sertad3 (SERTA domain containing 3): Sertad3<em1(IMPC)Tcp>/Sertad3<em1(IMPC)Tcp>
- Aaas: Aaas<tm1Ahue>/Aaas<tm1Ahue> PMID:16479006
- Cdc27: Cdc27<tm1dIcs>/Cdc27<+>
- Cpe: Cpe<tm1b(EUCOMM)Hmgu>/Cpe<tm1b(EUCOMM)Hmgu>
- Wee2: Wee2<em1(IMPC)J>/Wee2<em1(IMPC)J>
- Fam3b: Fam3b<tm1b(EUCOMM)Hmgu>/Fam3b<tm1b(EUCOMM)Hmgu>
- C2cd2l: C2cd2l<em1(IMPC)J>/C2cd2l<em1(IMPC)J>
- Slc6a4: Slc6a4<Gt1(IRESBetageo)lLex>/Slc6a4<Gt1(IRESBetageo)lLex> PMID:16542782; Slc6a4<tm1Kpl>/Slc6a4<tm1Kpl> PMID:16542782
- Dnajc5b: Dnajc5b<tm1b(EUCOMM)Hmgu>/Dnajc5b<tm1b(EUCOMM)Hmgu>
- Spn: Spn<em1(IMPC)Ics>/Spn<em1(IMPC)Ics>
- Chst14: Chst14<em1(IMPC)Tcp>/Chst14<+>
- Dnmt3a: Dnmt3a<tm1b(KOMP)Wtsi>/Dnmt3a<+>
- Cadps2: Cadps2<tm1Tfr>/Cadps2<tm1Tfr> PMID:17380209; Cadps2<tm1Tfr>/Cadps2<+> PMID:17380209
- Foxp2: Foxp2<tm1Woen>/Foxp2<tm1Woen> PMID:19490899; Foxp2<tm2.1Woen>/Foxp2<tm2.1Woen> PMID:19490899; Foxp2<tm2.2Woen>/Foxp2<+> PMID:19490899
- Rufy4: Rufy4<em1(IMPC)Mbp>/Rufy4<em1(IMPC)Mbp>
- Kcnj15: Kcnj15<em1(IMPC)Bay>/Kcnj15<em1(IMPC)Bay>
- Adra1b: Adra1b<tm1Cta>/Adra1b<tm1Cta> PMID:11115730
- Lepr: Lepr<tm1b(EUCOMM)Wtsi>/Lepr<tm1b(EUCOMM)Wtsi>
- Crybg1: Crybg1<tm1b(KOMP)Wtsi>/Crybg1<+>
- Atp6v1c1: Atp6v1c1<tm1b(NCOM)Mfgc>/Atp6v1c1<+>
- Apoe: Apoe<tm1Unc>/Apoe<tm1Unc> PMID:10684907
- Cyrib: Cyrib<tm1b(KOMP)Wtsi>/Cyrib<+>
- Bzw2: Bzw2<tm1b(KOMP)Mbp>/Bzw2<tm1b(KOMP)Mbp>
- Chst5 (carbohydrate sulfotransferase 5): Chst5<tm1b(EUCOMM)Wtsi>/Chst5<+>
- Cox7a2l (cytochrome c oxidase subunit 7A2 like): Cox7a2l<em1(IMPC)J>/Cox7a2l<+>; Cox7a2l<em1(IMPC)J>/Cox7a2l<em1(IMPC)J>
- Pcdha2: Pcdha2<em1(IMPC)Tcp>/Pcdha2<em1(IMPC)Tcp>
- Cabp1 (calcium binding protein 1): Cabp1<tm1b(EUCOMM)Wtsi>/Cabp1<tm1b(EUCOMM)Wtsi>
- D630045J12Rik: D630045J12Rik<tm1b(KOMP)Wtsi>/D630045J12Rik<tm1b(KOMP)Wtsi>
- Zbed4: Zbed4<tm1.1(KOMP)Mbp>/Zbed4<+>
- C8a (complement component 8, alpha polypeptide): C8a<tm1b(EUCOMM)Hmgu>/C8a<tm1b(EUCOMM)Hmgu>
- Disc1: Disc1<m1H>/Disc1<m1H> PMID:26728762
- Slc17a8: Slc17a8<em1(IMPC)Mbp>/Slc17a8<em1(IMPC)Mbp>
- Krt8 (keratin 8): Krt8<tm1b(EUCOMM)Hmgu>/Krt8<+>
- Bdnf: Bdnf<tm1Flee>/Bdnf<tm1Flee> PMID:17023662; Bdnf<tm1Par>/Bdnf<+> PMID:17023662
- Cacna2d1: Cacna2d1<em1(IMPC)Mbp>/Cacna2d1<em1(IMPC)Mbp>
- Grin2a: Grin2a<tm1.1Jpleo>/Grin2a<tm1.1Jpleo> PMID:27317637
- Myh1: Myh1<tm1b(KOMP)Wtsi>/Myh1<tm1b(KOMP)Wtsi>
- Vps13b: Vps13b<em1(IMPC)Tcp>/Vps13b<em1(IMPC)Tcp>
- Dguok (deoxyguanosine kinase): Dguok<em1(IMPC)J>/Dguok<em1(IMPC)J>
- Fzd1: Fzd1<em1(IMPC)Mbp>/Fzd1<em1(IMPC)Mbp>
- Nars2: Nars2<em1(IMPC)J>/Nars2<+>
- Slc44a3: Slc44a3<tm1b(EUCOMM)Wtsi>/Slc44a3<tm1b(EUCOMM)Wtsi>
- Sstr2: Sstr2<tm1Rgs>/Sstr2<tm1Rgs> PMID:11029646
- Tlr13: Tlr13<tm1.1(KOMP)Vlcg>/Tlr13<tm1.1(KOMP)Vlcg>
- Ap4e1: Ap4e1<em1(IMPC)J>/Ap4e1<em1(IMPC)J>
- Serac1: Serac1<em1(IMPC)Tcp>/Serac1<em1(IMPC)Tcp>
- Tmem59: Tmem59<tm1.1Tqw>/Tmem59<tm1.1Tqw> PMID:28058580
- Als2: Als2<tm1Cai>/Als2<tm1Cai> PMID:16107644
- Mettl14: Mettl14<em1(IMPC)Tcp>/Mettl14<+>
- Atxn7l1: Atxn7l1<em1(IMPC)J>/Atxn7l1<em1(IMPC)J>
- Syt9: Syt9<em1(IMPC)Tcp>/Syt9<em1(IMPC)Tcp>
- Hdac1: Hdac1<tm1b(EUCOMM)Wtsi>/Hdac1<+>
- Itsn1: Itsn1<em1(IMPC)H>/Itsn1<+>
- Il17ra: Il17ra<em1(IMPC)Mbp>/Il17ra<em1(IMPC)Mbp>
- Fndc3a: Fndc3a<em1(IMPC)Tcp>/Fndc3a<em1(IMPC)Tcp>
- Mgat1: Mgat1<tm1b(EUCOMM)Hmgu>/Mgat1<+>
- Retreg1: Retreg1<em1(IMPC)J>/Retreg1<em1(IMPC)J>
- L2hgdh: L2hgdh<em1(IMPC)Tcp>/L2hgdh<em1(IMPC)Tcp>
- Rgs7: Rgs7<tm1Lex>/Rgs7<tm1Lex>
- Ppl: Ppl<tm1b(KOMP)Wtsi>/Ppl<tm1b(KOMP)Wtsi>
- Fam53c: Fam53c<em1(IMPC)J>/Fam53c<em1(IMPC)J>
- Mapk11 (mitogen-activated protein kinase 11): Mapk11<tm1b(EUCOMM)Hmgu>/Mapk11<tm1b(EUCOMM)Hmgu>
- Eno2: Eno2<em1(IMPC)H>/Eno2<em1(IMPC)H>
- Duox2: Duox2<em1(IMPC)Mbp>/Duox2<em1(IMPC)Mbp>
- Gria4: Gria4<tm1.1Mony>/Gria4<tm1.1Mony> PMID:17296559
- Gdf5: Gdf5<em1(IMPC)H>/Gdf5<em1(IMPC)H>
- Usp31: Usp31<em1(IMPC)H>/Usp31<em1(IMPC)H>
- Dlgap1: Dlgap1<em1(IMPC)Tcp>/Dlgap1<em1(IMPC)Tcp>
- Radil: Radil<em1(IMPC)Tcp>/Radil<em1(IMPC)Tcp>
- Hprt1: Hprt1<tm1Detl>/Hprt1<tm1Detl> PMID:9413985; Hprt1<tm1Detl>/Y PMID:9413985
- Morc3: Morc3<tm1b(EUCOMM)Hmgu>/Morc3<+>
- Prss55: Prss55<em1(IMPC)Ccpcz>/Prss55<em1(IMPC)Ccpcz>
- Kcnn4: Kcnn4<em1(IMPC)Ccpcz>/Kcnn4<em1(IMPC)Ccpcz>
- Pkn2: Pkn2<tm1b(KOMP)Wtsi>/Pkn2<+>
- Parp8: Parp8<tm1.1(KOMP)Wtsi>/Parp8<tm1.1(KOMP)Wtsi>
- Atp8b1: Atp8b1<em1(IMPC)Tcp>/Atp8b1<em1(IMPC)Tcp>
- Carmil3: Carmil3<em1(IMPC)Mbp>/Carmil3<em1(IMPC)Mbp>
- Rapgef2: Rapgef2<em1(IMPC)H>/Rapgef2<+>
- Krt86: Krt86<em1(IMPC)Tcp>/Krt86<em1(IMPC)Tcp>
- Ppfia4: Ppfia4<em1(IMPC)Bay>/Ppfia4<em1(IMPC)Bay>
- Marchf6: Marchf6<tm1b(EUCOMM)Hmgu>/Marchf6<tm1b(EUCOMM)Hmgu>
- Spg11: Spg11<em1(IMPC)J>/Spg11<em1(IMPC)J>
- Aqp1: Aqp1<tm1b(EUCOMM)Wtsi>/Aqp1<tm1b(EUCOMM)Wtsi>
- Nps: Nps<tm1.1Rkr>/Nps<tm1.1Rkr> PMID:28548278; Nps<tm1.1Rkr>/Nps<+> PMID:28548278
- Sgsh: Sgsh<em3(IMPC)Tcp>/Sgsh<em3(IMPC)Tcp>
- Fgf23: Fgf23<em1(IMPC)Ccpcz>/Fgf23<em1(IMPC)Ccpcz>
- Sp4: Sp4<tm3(Sp4)Krc>/Sp4<tm3(Sp4)Krc> PMID:15558077
- Unc80: Unc80<em1(IMPC)Tcp>/Unc80<+>
- Nhs: Nhs<em1(IMPC)Tcp>/Y
- Lbr: Lbr<em1(IMPC)Tcp>/Lbr<em1(IMPC)Tcp>
- Xkr4 (XK related 4): Xkr4<em1(IMPC)J>/Xkr4<em1(IMPC)J>
- Adnp2: Adnp2<em3(IMPC)Tcp>/Adnp2<+>
- Plat: Plat<tm1Mlg>/Plat<tm1Mlg> PMID:10762331
- Uroc1: Uroc1<em1(IMPC)Bay>/Uroc1<em1(IMPC)Bay>
- Mboat2 (membrane bound O-acyltransferase domain containing 2): Mboat2<em1(IMPC)Mbp>/Mboat2<em1(IMPC)Mbp>
- Ercc2: Ercc2<tm3Jhjh>/Ercc2<tm3Jhjh> PMID:16904611
- Esr2: Esr2<tm1Unc>/Esr2<tm1Unc> PMID:15642619
- Zgrf1: Zgrf1<em1(IMPC)J>/Zgrf1<em1(IMPC)J>
- Ppp2r5c: Ppp2r5c<em1(IMPC)Mbp>/Ppp2r5c<em1(IMPC)Mbp>
- Trmt1l: Trmt1l<Gt(W027A02)Wrst>/Trmt1l<Gt(W027A02)Wrst> PMID:17198746
- Gnao1: Gnao1<tm2Rneu>/Gnao1<+> PMID:30682176
- Wfs1: Wfs1<tm1Koks>/Wfs1<tm1Koks> PMID:19041897
- Nrsn1: Nrsn1<tm1.1(KOMP)Vlcg>/Nrsn1<tm1.1(KOMP)Vlcg>
- Ctsm: Ctsm<tm1(KOMP)Wtsi>/Ctsm<tm1(KOMP)Wtsi>
- Dhx16: Dhx16<tm1b(EUCOMM)Wtsi>/Dhx16<+>
- Cdk8: Cdk8<tm1b(EUCOMM)Hmgu>/Cdk8<+>
- Baz1a: Baz1a<tm1b(EUCOMM)Hmgu>/Baz1a<tm1b(EUCOMM)Hmgu>
- Atxn3: Atxn3<tm1Isch>/Atxn3<tm1Isch> PMID:17764659
- Elapor1 (endosome-lysosome associated apoptosis and autophagy regulator 1): Elapor1<tm1b(EUCOMM)Hmgu>/Elapor1<+>
- Gsk3b: Gsk3b<tm1Jrw>/Gsk3b<+> PMID:15282284
- Plcd4: Plcd4<tm2b(EUCOMM)Hmgu>/Plcd4<tm2b(EUCOMM)Hmgu>
- Kcnj10: Kcnj10<tm1b(KOMP)Wtsi>/Kcnj10<+>
- Cyp7a1: Cyp7a1<tm1Rus>/Cyp7a1<tm1Rus> PMID:8663429; Cyp7a1<tm1b(EUCOMM)Wtsi>/Cyp7a1<tm1b(EUCOMM)Wtsi>
- Lep: Lep<tm1b(EUCOMM)Hmgu>/Lep<tm1b(EUCOMM)Hmgu>
- Mrgprb2: Mrgprb2<em1(IMPC)Tcp>/Mrgprb2<em1(IMPC)Tcp>
- Cacna1c (calcium channel, voltage-dependent, L type, alpha 1C subunit): Cacna1c<tm2Itl>/Cacna1c<+> PMID:21878566
- Tox3: Tox3<em1(IMPC)Tcp>/Tox3<+>
- Tph2: Tph2<em1(IMPC)Mbp>/Tph2<em1(IMPC)Mbp>
- Bnip1: Bnip1<tm2b(KOMP)Wtsi>/Bnip1<+>
- Gria1: Gria1<em1(IMPC)Hmgu>/Gria1<em1(IMPC)Hmgu>; Gria1<em1(IMPC)H>/Gria1<em1(IMPC)H>
- Syt7: Syt7<em2(IMPC)H>/Syt7<em2(IMPC)H>
- Eftud2 (elongation factor Tu GTP binding domain containing 2): Eftud2<tm1b(KOMP)Wtsi>/Eftud2<+>
- Sypl1: Sypl1<tm1b(KOMP)Wtsi>/Sypl1<tm1b(KOMP)Wtsi>
- Dnal4: Dnal4<tm1b(EUCOMM)Wtsi>/Dnal4<+>
- Kynu: Kynu<em1(IMPC)J>/Kynu<em1(IMPC)J>
- Nemp2: Nemp2<em1(IMPC)Tcp>/Nemp2<em1(IMPC)Tcp>
- Kcnj11: Kcnj11<tm1Sse>/Kcnj11<tm1Sse> PMID:16530794
- Hgsnat: Hgsnat<em4(IMPC)Tcp>/Hgsnat<em4(IMPC)Tcp>
- Prdm5: Prdm5<em1(IMPC)Tcp>/Prdm5<em1(IMPC)Tcp>
- Aspa: Aspa<tm1b(EUCOMM)Wtsi>/Aspa<tm1b(EUCOMM)Wtsi>
- Hhatl: Hhatl<em1(IMPC)Mbp>/Hhatl<em1(IMPC)Mbp>
- Plcb4: Plcb4<tm1b(EUCOMM)Wtsi>/Plcb4<tm1b(EUCOMM)Wtsi>
- Slc12a6: Slc12a6<tm1Dlp>/Slc12a6<tm1Dlp> PMID:12368912; Slc12a6<Gt(OST458419)Lex>/Slc12a6<Gt(OST458419)Lex>; Slc12a6<tm1Dlp>/Slc12a6<+> PMID:12368912
- Crip3: Crip3<tm1b(KOMP)Mbp>/Crip3<tm1b(KOMP)Mbp>
- Elmod2: Elmod2<tm1b(EUCOMM)Hmgu>/Elmod2<tm1b(EUCOMM)Hmgu>
- Lama1: Lama1<tm2b(EUCOMM)Hmgu>/Lama1<+>
- Ehmt2: Ehmt2<tm1.1(KOMP)Mbp>/Ehmt2<+>
- Nedd4l: Nedd4l<tm1b(KOMP)Wtsi>/Nedd4l<tm1b(KOMP)Wtsi>
- Ppt1: Ppt1<tm1.1Dprc>/Ppt1<tm1.1Dprc> PMID:25205113
- Or52h1: Or52h1<em1(IMPC)Mbp>/Or52h1<em1(IMPC)Mbp>
- Atxn1: Atxn1<tm2Hzo>/Atxn1<tm2Hzo> PMID:9651231
- Dcaf12: Dcaf12<em1(IMPC)Ccpcz>/Dcaf12<em1(IMPC)Ccpcz>
- Ckb: Ckb<tm1.1(KOMP)Wtsi>/Ckb<tm1.1(KOMP)Wtsi>
- Prg4 (proteoglycan 4 (megakaryocyte stimulating factor, articular superficial zone protein)): Prg4<em1(IMPC)Ccpcz>/Prg4<em1(IMPC)Ccpcz>
- Mgst2: Mgst2<em1(IMPC)Mbp>/Mgst2<em1(IMPC)Mbp>
- Gpr141b: Gpr141b<em1(IMPC)Tcp>/Gpr141b<em1(IMPC)Tcp>
- Bnc2: Bnc2<tm1b(KOMP)Wtsi>/Bnc2<+>
- Nab2: Nab2<tm1b(EUCOMM)Hmgu>/Nab2<tm1b(EUCOMM)Hmgu>
- Ralgapa1: Ralgapa1<em1(IMPC)J>/Ralgapa1<+>
- Pspc1: Pspc1<em1(IMPC)Mbp>/Pspc1<em1(IMPC)Mbp>
- Svbp (small vasohibin binding protein): Svbp<em1Mjom>/Svbp<em1Mjom> PMID:31363758
- Ehmt1: Ehmt1<tm1Yshk>/Ehmt1<+> PMID:19896504; Ehmt1<tm1b(EUCOMM)Hmgu>/Ehmt1<+>
- Fos: Fos<em1(IMPC)Mbp>/Fos<+>
- Tti2: Tti2<tm1b(KOMP)Wtsi>/Tti2<+>
- Rtn4r: Rtn4r<tm1Stmr>/Rtn4r<tm1Stmr> PMID:15504325
- Dtx1: Dtx1<em1(IMPC)H>/Dtx1<em1(IMPC)H>
- Cnr1: Cnr1<tm1.1Ltz>/Cnr1<tm1.1Ltz> PMID:12152079
- Gars1: Gars1<em1(IMPC)Tcp>/Gars1<+>
- Asb7: Asb7<em1(IMPC)Ccpcz>/Asb7<em1(IMPC)Ccpcz>
- Cyp27b1: Cyp27b1<tm1b(EUCOMM)Hmgu>/Cyp27b1<tm1b(EUCOMM)Hmgu>
- Crtc1: Crtc1<Gt(XK522)Byg>/Crtc1<Gt(XK522)Byg> PMID:22592058
- Arhgef9: Arhgef9<tm1.1Betz>/Y PMID:17690689
- Arsg: Arsg<tm1Tdi>/Arsg<tm1Tdi> PMID:22689975
- Sh3gl2: Sh3gl2<tm1b(EUCOMM)Wtsi>/Sh3gl2<tm1b(EUCOMM)Wtsi>
- Cartpt: Cartpt<em1(IMPC)Mbp>/Cartpt<em1(IMPC)Mbp>
- Mbd5: Mbd5<tm1b(EUCOMM)Wtsi>/Mbd5<+>
- Ebna1bp2: Ebna1bp2<em1(IMPC)Tcp>/Ebna1bp2<+>
- Rab3gap1 (RAB3 GTPase activating protein subunit 1): Rab3gap1<em1(IMPC)J>/Rab3gap1<em1(IMPC)J>
- Tmed6: Tmed6<em1(IMPC)Rbrc>/Tmed6<em1(IMPC)Rbrc>
- Xrcc5: Xrcc5<em1(IMPC)Ccpcz>/Xrcc5<em1(IMPC)Ccpcz>
- Sppl3: Sppl3<Gt(OST279815)Lex>/Sppl3<Gt(OST279815)Lex> PMID:20562862
- Tent5a: Tent5a<em1(IMPC)Ccpcz>/Tent5a<em1(IMPC)Ccpcz>
- Arg2: Arg2<em1(IMPC)Ccpcz>/Arg2<em1(IMPC)Ccpcz>
- Cecr2: Cecr2<tm2b(EUCOMM)Hmgu>/Cecr2<+>
- Zfp451: Zfp451<tm1b(EUCOMM)Hmgu>/Zfp451<tm1b(EUCOMM)Hmgu>
- Slc9a1: Slc9a1<tm1Smb>/Slc9a1<tm1Smb> PMID:10199808
- Cstdc2: Cstdc2<em1(IMPC)Tcp>/Cstdc2<em1(IMPC)Tcp>
- Elovl4 (ELOVL fatty acid elongase 4): Elovl4<tm2b(EUCOMM)Hmgu>/Elovl4<+>
- Ckmt1: Ckmt1<tm2Bew>/Ckmt1<tm2Bew> PMID:14977190
- Kifc1: Kifc1<em1(IMPC)Bay>/Kifc1<em1(IMPC)Bay>
- Cystm1: Cystm1<tm1b(EUCOMM)Hmgu>/Cystm1<tm1b(EUCOMM)Hmgu>
- Bri3: Bri3<em1(IMPC)Bay>/Bri3<em1(IMPC)Bay>
